cellular response to acetaldehyde
Rattus norvegicus, Gene Ontology annotations

Any process that results in a change in state or activity of a cell (in terms of movement, secretion, enzyme production, gene expression, etc.) as a result of an acetaldehyde stimulus.

Identifier: GO:1905641
Parent terms: is a cellular response to aldehyde; is a response to acetaldehyde
Aspect: biological process
Evidence codes: IEP expression pattern

Genes annotated directly (7):
- Actg2 (actin gamma 2, smooth muscle): involved in, IEP PMID:21294755
- Col1a1 (collagen type I alpha 1 chain): involved in, IEP PMID:21294755
- Il6 (interleukin 6): involved in, IEP PMID:21294755
- Mapk14 (mitogen activated protein kinase 14): involved in, IEP PMID:21294755
- Tgfb1 (transforming growth factor, beta 1): involved in, IEP PMID:12223100; IEP PMID:21294755
- Tgfbr2 (transforming growth factor, beta receptor 2): involved in, IEP PMID:12223100
- Timp1 (TIMP metallopeptidase inhibitor 1): involved in, IEP PMID:21294755
